# peroxisome biogenesis disorder 2A

Organism: Homo sapiens
Source: Rat Genome Database disease ontology annotations
Evidence codes: IAGP association of genotype and phenotype

A Zellweger syndrome that has material basis in homozygous mutation in the PEX5 gene on chromosome 12p13.

Genes annotated directly (1):
- PEX5 (peroxisomal biogenesis factor 5): IAGP from ClinVar; IAGP from OMIM; IAGP from ClinVar PMID:18712838; 2 more

Identifier: DOID:0080477
Synonyms: PBD2A; peroxisome biogenesis disorder 2A (Zellweger)
Parent terms: is a peroxisomal biogenesis disorder; is a Zellweger syndrome
